Set: ZZZ3
Species: Homo sapiens
Database: Harmonizome dataset ENCODE Transcription Factor Targets
Description: zinc finger, ZZ-type containing 3.  (NCBI Entrez Gene Database, 26009)
Link: http://www.ncbi.nlm.nih.gov/gene/26009
Set type: transcription factor
Association: target gene-transcription factor associations by binding of transcription factor near transcription start site of gene
Measurement: transcription factor DNA-binding by ChIP-seq

Genes (350):
AAR2, ACAD11, ACOT9, ACTA1, AIFM2, ALCAM, ALG10B, ALKBH1, ALKBH3, ANKRD30BL, ANXA2, AP3S2, ARHGAP1, ATXN7L2, BAIAP2L2, BANF1, BASP1, BASP1-AS1, BCAN, BCL9, BMS1, BRF2, BRWD3, BST2, C17orf75,
C2orf68, CCDC68, CCDC97, CD99P1, CDK12, CDK5RAP1, CENPL, CENPP, CFAP276, CHD2, CHN2, COG4, COMMD2, COPS2, COPS7B, COX16, CRMA, CSNK1D, CSTF2T, CSTPP1, CXXC4, CYRIB, DARS2, DCAF10, DDX39B,
DHX33, DLX3, DMAP1, DOK2, DSTYK, DUS1L, EFCAB7, EIF1, EIF1AD, EIF3F, EIF4G3, ELAPOR1, EMG1, EPCIP-AS1, FAIM, FANCM, FANK1, FGF7, FGFBP3, FKBP3, FLI1, FOXS1, FRA10AC1, FZD1, FZD2,
G0S2, GALK2, GBA1, GBP1, GBP3, GFM2, GIN1, GIPR, GLIPR1, GMFB, GOLM2, GPBP1L1, GRIA3, GSTCD, GTF3C3, HAR1A, HAR1B, HDAC8, HDIP1, HIRA, HMBOX1, HMGA2, HNRNPA1L2, HOXB13, HOXC4,
HOXC5, HOXC6, HYCC2, IFT46, IFTAP, IGFBP4, IGFL4, IGHMBP2, INTS12, INTS5, INTS9, IPO4, IRAG1-AS1, ISY1, ISY1-RAB43, ITGB3BP, JMJD4, JPX, KBTBD4, KCNJ5, KCNN3, KCTD10, KIAA0586, KIF18A, KLHDC9,
KLHL20, KLK10, KRR1, LAS1L, LCK, LINC00273, LINC00426, LINC00473, LMOD1, LOC100507250, LSG1, MAIP1, MAN2C1, MAP3K8, MBTPS2, MDGA1, MECOM, MED13, MED22, MEIS2, MEIS3, METAP2, METTL15, MIR1-1HG, MIR1248,
MIR21, MIR4273, MIR4493, MIR4734, MIR632, MITD1, MLEC, MLLT10P1, MNAT1, MPDU1, MPLKIP, MRPL1, MRPL13, MRPL16, MRPL21, MRPL3, MRPL30, MRPL40, MRPL44, MRPL48, MRPS31, MTBP, MTMR9, NAPSA, NCOR1,
NDUFB3, NDUFC2, NDUFC2-KCTD14, NDUFS3, NDUFS7, NFIA, NKAPD1, NKAPP1, NME1, NME1-NME2, NOL12, NOL8, NOSIP, NPAS3, NR1H2, NR2F1, NRDE2, NSA2, NSD2, NSL1, NTRK1, NUCB2, NUCKS1, NUF2, NUP107,
NXT2, PARP15, PAXBP1, PCNA-AS1, PDGFB, PEX13, PFKM, PHB2, PHF21A, PIGL, PIH1D2, PIK3C2G, PRRG2, PSD4, PUM1, PUS10, RBBP5, RBM39, RDH10, REXO4, RFX3, RGS5, RIBC2, RMST, RNF141,
ROCK1P1, RPL11, RPL17, RPL17-C18orf32, RPL23, RPL24, RPL26, RPL27, RPL29, RPL3, RPL32, RPL34, RPL35, RPL35A, RPL36, RPL37, RPL38, RPL41, RPL5, RPL6, RPL7, RPL7A, RPL7L1, RPS14, RPS3,
RPS3A, RPS7, RTEL1, RTEL1-TNFRSF6B, RUNX1, SEC22B, SELENOH, SEMA3A, SENP1, SF3A3, SF3B3, SH2D2A, SHOX2, SLC35F3, SLC4A1AP, SLIRP, SLITRK3, SLPI, SMC1B, SMG7, SMG7-AS1, SMG8, SNAP47, SNORA21, SNORA4,
SNORA63, SNORA7A, SNORA81, SNORD15A, SNORD2, SNORD24, SNORD36A, SNORD36B, SNORD43, SNORD58A, SNORD58B, SNRNP27, SNRPB, SNX16, SP140, SPAG8, SPRED1, SRSF1, SSBP1, SSBP3, STX16, STX16-NPEPL1, STX6, SUGCT, SUPT7L,
SYNPO2, TACO1, TARS2, TATDN3, TBX3, TEFM, TGFB3, THSD1P1, TIMM9, TMEM101, TMEM242, TMEM255A, TMEM41A, TMEM52B, TMEM69, TMX4, TNPO3, TOP3B, TOR1AIP1, TPI1P2, TSLIG3B, TUT1, TXN2, TYR, TYW5,
UBE2T, UBE3B, UGT3A2, USP30, UTP3, VPS13B, VPS25, VTI1A, WDR24, WDR36, WDR83OS, YY1, ZC3H10, ZDHHC6, ZFHX3, ZMPSTE24, ZMYM3, ZNF165, ZNF207, ZNF408, ZNF41, ZNF462, ZNF799, ZNF827, ZNF837
